GO0006998 nuclear envelope organization
Homo sapiens, miEAA, miRWalk GO mature

microRNAs (24):
hsa-miR-124-3p, hsa-miR-98-5p, hsa-miR-484, hsa-miR-1226-3p, hsa-miR-155-5p, hsa-miR-222-3p, hsa-miR-130b-3p, hsa-miR-26b-5p, hsa-let-7e-5p, hsa-miR-34a-5p, hsa-miR-21-5p, hsa-miR-16-5p, hsa-miR-27a-3p, hsa-miR-18a-3p, hsa-miR-92a-3p, hsa-let-7b-5p, hsa-miR-1229-3p, hsa-miR-148b-3p, hsa-miR-193b-3p, hsa-miR-335-5p, hsa-miR-30c-5p, hsa-miR-1-3p, hsa-miR-103a-3p, hsa-miR-9-5p
